PMC2839260__F1
Homo sapiens, Harmonizome dataset PFOCR Pathway Figure Associations 2024

Schematic depiction of the signalling pathways stimulated by cholecystokinin (CCK) activation of the CCK1 receptor (Pathway Figure Optical Character Recognition, )

Study: PMC2839260
Link: https://pfocr.wikipathways.org/figures/PMC2839260__F1.html
Set type: pathway
Association: protein-pathway associations extracted from figures in published literature
Measurement: association by literature curation

Genes (8):
- EIF4E (eukaryotic translation initiation factor 4E)
- MAPKAPK2 (MAPK activated protein kinase 2)
- EGFR (epidermal growth factor receptor)
- SHE (Src homology 2 domain containing E)
- CCK (cholecystokinin)
- GRB2 (growth factor receptor bound protein 2)
- MTOR (mechanistic target of rapamycin kinase)
- MAPKAPK3 (MAPK activated protein kinase 3)
